Cell type: Splat_384, allen brain
Species: Homo sapiens
Database: Human Reference Atlas ASCT+B tables
Located in: brain
Organ: allen brain
References: Siletti, Kimberly et al. 2022. "Transcriptomic diversity of cell types across the adult human brain." bioRxiv. https://doi.org/10.1101/2022.10.12.511898; https://doi.org/10.1101/2022.10.12.511898

Gene markers (3):
LMX1A CDH23 PITX2
